Organism: Homo sapiens
Source: ChEA3 tissue library, muscle
Content: genes co-expressed with the factor in samples of this tissue

Co-expressed genes (300):
ZNF780B, N4BP2L2, ZNF33A, NFIA, BRD10, SMAD4, SLMAP, RALGAPA1, CRYBG3, UBN2, SNX13, PPP1R9A, BRWD1, ELF2, TDRD3, PTPN4, TUT4, PCMTD1, KANSL1L, NHLRC2, PCM1, ASH1L, PIAS2, ZBTB44, DMD,
VPS13A, MBNL1, AKAP9, SENP6, ANKAR, LNPEP, BLTP1, ELK4, BICRAL, UBR2, GPATCH2L, ZNF594, NBEA, PURA, MYO9A, KLHL24, MLH3, UBE3A, MED13, CLASP2, PHC3, TTBK2, NR3C2, RP11-213G2.3, TOGARAM1,
CEP350, FBXW7, GPBP1L1, USP47, USF3, VPS13C, ZC3H6, PPM1A, SETBP1, HIPK3, REV1, VPS13D, ZBTB20, USP24, PRKAA2, DYRK1A, CLASP1, WDR7, HECTD1, ROCK2, ATG2B, CDKAL1, NFIB, CARF, PYGO1,
RMND5A, ZNF782, CLK4, HERC1, LRRC37A2, DOP1A, RC3H1, PEX1, IKZF2, MARCHF6, MORC3, SPPL2A, ICE2, ZNF573, USP15, B3GALNT2, ZNF510, APPL1, ZNF17, MRPS30, ZNF33BP1, CACUL1, RP11-1023L17.1, YTHDC2, KMT2C,
ATP8A1, ZNF577, TCP11L2, HOOK3, ZNF652, ZNF808, VEZT, GCFC2, INO80D, PPARGC1B, KRIT1, AC013461.1, HCFC2, SYNPO2, ACOX1, TTC21B, KIF1B, JAK2, ZNF507, ZNF514, VPS8, ANO5, SYNJ2BP, ZNF776, TNKS2,
ZFX, VWA8, ZNF407, ATF7IP, JMY, NR1D2, SORBS1, ANKRD12, KIAA0232, HLF, SP4, PRKG1, SPG11, AMY2B, TAS2R30, BAZ2B, NAA16, FBXL4, CEP85L, LRP6, RIF1, KANSL1, SOS2, CCSER2, ZNF680,
ESR1, BCLAF3, MTR, AFF1, FOXP2, BKGD, MDM4, RICTOR, EPC1, PPP2R3A, ZNF721, SOX6, PDE4D, GOLGA4, ZNF91, UBR3, BMPR1A, KLHL31, KPNA4, PPP1R3A, UNC13B, CNOT4, TARBP1, SAR1B, DPP8,
FAM185A, ATP8A2P2, CH17-472G23.4, TMEM14EP, CHD9, PDE7A, PLCL2, GIGYF2, ANK2, FOXN3, ZNF236, ARHGAP10, ARID1B, DDI2, DPH6, NEK10, CCDC66, HELZ, LONP2, ZNF235, EXOC6, SECISBP2, MTPAP, ZFP62, ZNF280D,
PPP6R3, USP34, ZNF181, ZFP3, SLC25A27, PER3, FRY, ATG14, ZBTB37, TMEM131L, SMARCA2, AC069063.2, MBD5, GTF2IRD2B, TFDP2, ADAM20, ZYG11B, SLCO5A1, DENND1B, ABCA5, LIFR, PDE4DIP, SCAPER, ZNF546, APC,
PPM1L, QKI, SETD2, RNPC3, LCOR, AC096949.1, RSBN1L, C2CD5, RORA, MIA2, MKLN1, ZNF44, TMEM65, ZNF790, CACNA2D1, SPOP, NUDT13, PEX13, USP25, CARINH, MBNL2, CTD-2540L5.9, AKAP6, PCF11, ANKRD26,
NEB, RAB21, RPS6KA3, ZFYVE9, SVIL, NCOA2, ARK2N, PTBP2, RP11-162G10.1, MGAT4A, MPP7, NR2C2, ATE1, FILIP1L, TSC1, SIM1, ZNF540, LRIG2, ZDHHC21, USO1, SNX27, ARIH1, PATJ, CMYA5, FAM135A,
OTUD4, RALGAPA2, TTN, RNF180, PLEKHM3, DENND11, ARL17B, PCNX1, USP13, DMXL1, INSR, KMT5B, SCAF8, PTGR3, HYCC2, TNRC6A, RFX7, NAA25, DBT, ATAD2B, MAP2K6, STX17, ZNF606, ETFBKMT, RBSN

Transcription factor: ZNF248 (zinc finger protein 248)
